Intervertebral disk
Homo sapiens, miEAA, MNDR precursor

microRNAs (410):
hsa-let-7c, hsa-let-7d, hsa-let-7e, hsa-let-7g, hsa-let-7i, hsa-mir-100, hsa-mir-106a, hsa-mir-106b, hsa-mir-107, hsa-mir-10a, hsa-mir-10b, hsa-mir-1179, hsa-mir-1180, hsa-mir-1181, hsa-mir-1183, hsa-mir-1202, hsa-mir-1207, hsa-mir-122, hsa-mir-1224, hsa-mir-1227, hsa-mir-1228, hsa-mir-1229, hsa-mir-1231, hsa-mir-1234, hsa-mir-1236,
hsa-mir-1245a, hsa-mir-1245b, hsa-mir-1246, hsa-mir-1247, hsa-mir-1249, hsa-mir-1256, hsa-mir-1258, hsa-mir-125a, hsa-mir-126, hsa-mir-1260a, hsa-mir-1266, hsa-mir-127, hsa-mir-1271, hsa-mir-1273c, hsa-mir-1275, hsa-mir-1286, hsa-mir-1287, hsa-mir-1290, hsa-mir-1293, hsa-mir-1296, hsa-mir-1297, hsa-mir-1299, hsa-mir-1301, hsa-mir-1303, hsa-mir-1305,
hsa-mir-130a, hsa-mir-130b, hsa-mir-132, hsa-mir-1322, hsa-mir-1323, hsa-mir-133b, hsa-mir-134, hsa-mir-135b, hsa-mir-136, hsa-mir-139, hsa-mir-140, hsa-mir-141, hsa-mir-142, hsa-mir-143, hsa-mir-144, hsa-mir-145, hsa-mir-1469, hsa-mir-146a, hsa-mir-146b, hsa-mir-1471, hsa-mir-147a, hsa-mir-147b, hsa-mir-148a, hsa-mir-148b, hsa-mir-149,
hsa-mir-150, hsa-mir-151a, hsa-mir-151b, hsa-mir-152, hsa-mir-154, hsa-mir-15a, hsa-mir-15b, hsa-mir-17, hsa-mir-181c, hsa-mir-181d, hsa-mir-182, hsa-mir-1827, hsa-mir-183, hsa-mir-185, hsa-mir-186, hsa-mir-187, hsa-mir-188, hsa-mir-18a, hsa-mir-18b, hsa-mir-1909, hsa-mir-190a, hsa-mir-190b, hsa-mir-191, hsa-mir-1915, hsa-mir-192,
hsa-mir-193a, hsa-mir-193b, hsa-mir-195, hsa-mir-196b, hsa-mir-197, hsa-mir-198, hsa-mir-199b, hsa-mir-19a, hsa-mir-200a, hsa-mir-200b, hsa-mir-200c, hsa-mir-202, hsa-mir-204, hsa-mir-205, hsa-mir-208a, hsa-mir-208b, hsa-mir-20a, hsa-mir-20b, hsa-mir-21, hsa-mir-210, hsa-mir-211, hsa-mir-2110, hsa-mir-212, hsa-mir-214, hsa-mir-215,
hsa-mir-216a, hsa-mir-216b, hsa-mir-217, hsa-mir-22, hsa-mir-221, hsa-mir-222, hsa-mir-223, hsa-mir-224, hsa-mir-2355, hsa-mir-23a, hsa-mir-23b, hsa-mir-25, hsa-mir-26b, hsa-mir-27a, hsa-mir-27b, hsa-mir-28, hsa-mir-2861, hsa-mir-296, hsa-mir-297, hsa-mir-298, hsa-mir-299, hsa-mir-29a, hsa-mir-29c, hsa-mir-300, hsa-mir-301a,
hsa-mir-301b, hsa-mir-302a, hsa-mir-302b, hsa-mir-302c, hsa-mir-302d, hsa-mir-302e, hsa-mir-302f, hsa-mir-30a, hsa-mir-30b, hsa-mir-30d, hsa-mir-30e, hsa-mir-31, hsa-mir-3148, hsa-mir-3151, hsa-mir-3163, hsa-mir-3186, hsa-mir-3196, hsa-mir-32, hsa-mir-320a, hsa-mir-320e, hsa-mir-323a, hsa-mir-323b, hsa-mir-324, hsa-mir-325, hsa-mir-326,
hsa-mir-328, hsa-mir-330, hsa-mir-331, hsa-mir-335, hsa-mir-337, hsa-mir-338, hsa-mir-339, hsa-mir-33a, hsa-mir-33b, hsa-mir-340, hsa-mir-342, hsa-mir-345, hsa-mir-346, hsa-mir-34a, hsa-mir-34b, hsa-mir-34c, hsa-mir-361, hsa-mir-362, hsa-mir-363, hsa-mir-365a, hsa-mir-365b, hsa-mir-367, hsa-mir-369, hsa-mir-370, hsa-mir-371a,
hsa-mir-372, hsa-mir-373, hsa-mir-374a, hsa-mir-374b, hsa-mir-375, hsa-mir-376b, hsa-mir-376c, hsa-mir-377, hsa-mir-378a, hsa-mir-378b, hsa-mir-378c, hsa-mir-378e, hsa-mir-378f, hsa-mir-378g, hsa-mir-378h, hsa-mir-378i, hsa-mir-379, hsa-mir-381, hsa-mir-382, hsa-mir-383, hsa-mir-384, hsa-mir-3940, hsa-mir-409, hsa-mir-410, hsa-mir-411,
hsa-mir-421, hsa-mir-422a, hsa-mir-423, hsa-mir-424, hsa-mir-425, hsa-mir-4257, hsa-mir-429, hsa-mir-4306, hsa-mir-431, hsa-mir-432, hsa-mir-433, hsa-mir-448, hsa-mir-449a, hsa-mir-449b, hsa-mir-449c, hsa-mir-450b, hsa-mir-451a, hsa-mir-451b, hsa-mir-452, hsa-mir-454, hsa-mir-455, hsa-mir-483, hsa-mir-484, hsa-mir-485, hsa-mir-487a,
hsa-mir-487b, hsa-mir-488, hsa-mir-489, hsa-mir-490, hsa-mir-491, hsa-mir-492, hsa-mir-493, hsa-mir-494, hsa-mir-495, hsa-mir-497, hsa-mir-498, hsa-mir-499a, hsa-mir-499b, hsa-mir-500a, hsa-mir-500b, hsa-mir-501, hsa-mir-502, hsa-mir-503, hsa-mir-504, hsa-mir-505, hsa-mir-506, hsa-mir-507, hsa-mir-508, hsa-mir-510, hsa-mir-511,
hsa-mir-513b, hsa-mir-513c, hsa-mir-517a, hsa-mir-517c, hsa-mir-518b, hsa-mir-518c, hsa-mir-518e, hsa-mir-518f, hsa-mir-519b, hsa-mir-519c, hsa-mir-519d, hsa-mir-519e, hsa-mir-520a, hsa-mir-520b, hsa-mir-520c, hsa-mir-520d, hsa-mir-520e, hsa-mir-520f, hsa-mir-520g, hsa-mir-520h, hsa-mir-522, hsa-mir-523, hsa-mir-524, hsa-mir-525, hsa-mir-526b,
hsa-mir-527, hsa-mir-532, hsa-mir-539, hsa-mir-542, hsa-mir-544a, hsa-mir-544b, hsa-mir-545, hsa-mir-548b, hsa-mir-548c, hsa-mir-551a, hsa-mir-552, hsa-mir-557, hsa-mir-561, hsa-mir-564, hsa-mir-567, hsa-mir-569, hsa-mir-570, hsa-mir-571, hsa-mir-572, hsa-mir-574, hsa-mir-575, hsa-mir-577, hsa-mir-582, hsa-mir-583, hsa-mir-584,
hsa-mir-589, hsa-mir-590, hsa-mir-591, hsa-mir-592, hsa-mir-593, hsa-mir-595, hsa-mir-596, hsa-mir-598, hsa-mir-599, hsa-mir-600, hsa-mir-601, hsa-mir-602, hsa-mir-603, hsa-mir-605, hsa-mir-608, hsa-mir-610, hsa-mir-611, hsa-mir-612, hsa-mir-614, hsa-mir-615, hsa-mir-616, hsa-mir-617, hsa-mir-619, hsa-mir-621, hsa-mir-622,
hsa-mir-624, hsa-mir-625, hsa-mir-627, hsa-mir-628, hsa-mir-629, hsa-mir-630, hsa-mir-632, hsa-mir-633, hsa-mir-635, hsa-mir-636, hsa-mir-637, hsa-mir-638, hsa-mir-640, hsa-mir-641, hsa-mir-642a, hsa-mir-642b, hsa-mir-646, hsa-mir-647, hsa-mir-648, hsa-mir-650, hsa-mir-652, hsa-mir-654, hsa-mir-655, hsa-mir-657, hsa-mir-658,
hsa-mir-659, hsa-mir-660, hsa-mir-661, hsa-mir-662, hsa-mir-663a, hsa-mir-663b, hsa-mir-668, hsa-mir-671, hsa-mir-675, hsa-mir-708, hsa-mir-711, hsa-mir-718, hsa-mir-744, hsa-mir-758, hsa-mir-760, hsa-mir-765, hsa-mir-766, hsa-mir-767, hsa-mir-769, hsa-mir-873, hsa-mir-874, hsa-mir-885, hsa-mir-922, hsa-mir-92b, hsa-mir-93,
hsa-mir-933, hsa-mir-935, hsa-mir-938, hsa-mir-942, hsa-mir-944, hsa-mir-95, hsa-mir-96, hsa-mir-98, hsa-mir-99a, hsa-mir-99b
